Organism: Danio rerio
Source: Gene Ontology annotations
Aspect: biological process
Evidence codes: IBA biological aspect of ancestor

Genes annotated directly: involved in, IBA (7):
- faim2b (Fas apoptotic inhibitory molecule 2b)
- faimb (Fas apoptotic inhibitory molecule b)
- grinab (glutamate ionotropic receptor NMDA type subunit associated protein 1b)
- rnf34a (ring finger protein 34a)
- rnf34b (ring finger protein 34b)
- si:ch211-284o19.8 (si:ch211-284o19.8)
- tmbim1a (transmembrane BAX inhibitor motif containing 1a)

GO term: negative regulation of extrinsic apoptotic signaling pathway via death domain receptors
Any process that stops, prevents or reduces the frequency, rate or extent of extrinsic apoptotic signaling pathway via death domain receptors.
Identifier: GO:1902042
Synonyms: down regulation of extrinsic apoptotic signaling pathway via death domain receptors; down-regulation of extrinsic apoptotic signaling pathway via death domain receptors; downregulation of extrinsic apoptotic signaling pathway via death domain receptors
Parent terms: is a regulation of extrinsic apoptotic signaling pathway via death domain receptors; is a negative regulation of extrinsic apoptotic signaling pathway
Regulates: negatively regulates extrinsic apoptotic signaling pathway via death domain receptors
